Relations of Homo sapiens PTRH1 in curated interaction databases, through Pathway Commons

PTRH1 interacts with AARS2 (BioGRID) [PMID 33961781]; ANKRD28 (IntAct/BioGRID) [PMID 32296183]; BIRC6 (BioGRID) [PMID 33961781]; CALCOCO2 (BioGRID) [PMID 33545068]; CD6 (BioGRID) [PMID 33961781]; ESR1 (IntAct/BioGRID) [PMID 31527615]; FAM9B (IntAct/BioGRID) [PMID 25416956]; ISCA1 (BioGRID) [PMID 33961781]; LCN2 (IntAct/BioGRID) [PMID 32296183]; MED13 (BioGRID) [PMID 33961781]; MTMR4 (BioGRID) [PMID 28675297]; MYC (BioGRID) [PMID 35013218]; MYCN (BioGRID) [PMID 35013218]; PDHA1 (BioGRID) [PMID 33961781]; PICK1 (IntAct/BioGRID) [PMID 32296183]; PRNP (IntAct/BioGRID) [PMID 18482256]; PSME3IP1 (BioGRID) [PMID 33961781]; RAF1 (BioGRID) [PMID 36244648]; RCN1 (IntAct/BioGRID) [PMID 26186194, 28514442, 33961781]; TIMM13 (BioGRID) [PMID 33961781]; TIMM8B (BioGRID) [PMID 33961781]; TRIM67 (BioGRID) [PMID 36215168]; UBE2O (BioGRID) [PMID 34921745]; ZER1 (BioGRID) [PMID 33961781]; ZRANB1 (BioGRID) [PMID 35944360].
PTRH1 interacts with ZYG11B (BioGRID) [PMID 33961781].